Organism: Xenopus laevis
Source: Gene Ontology annotations
Aspect: cellular component
Evidence codes: IEA electronic annotation; ISS sequence or structural similarity

Genes annotated directly (1):
- cops9.S: part of, ISS

Genes annotated directly: part of, IEA (8):
cops6.S, cops7b.S, gps1.L, cops3.S, cops8.L, cops7b.L, cops8.S, cops3.L

GO term: COP9 signalosome
A protein complex that catalyzes the deneddylation of proteins, including the cullin component of SCF ubiquitin E3 ligase; deneddylation increases the activity of cullin family ubiquitin ligases. The signalosome is involved in many regulatory process, including some which control development, in many species; also regulates photomorphogenesis in plants; in many species its subunits are highly similar to those of the proteasome.
Identifier: GO:0008180
Synonyms: COP9 complex; CSN
Parent terms: is a nuclear protein-containing complex
